GO term: maturation of SSU-rRNA
Species: Candidozyma auris
Database: Gene Ontology annotations
Description: Any process involved in the maturation of a precursor Small SubUnit (SSU) ribosomal RNA (rRNA) molecule into a mature SSU-rRNA molecule.
Identifier: GO:0030490
Synonyms: SSU-rRNA maturation
Parent terms: is a rRNA processing; part of ribosomal small subunit biogenesis
Child terms with annotated genes: maturation of SSU-rRNA from tricistronic rRNA transcript (SSU-rRNA, 5.8S rRNA, LSU-rRNA) (5); rRNA acetylation involved in maturation of SSU-rRNA (1)
Aspect: biological process
Evidence codes: IEA electronic annotation

Genes annotated directly (1):
- B9J08_003288: acts upstream of or within, IEA

Further genes annotated to more specific terms (6):
- B9J08_003494
- B9J08_003963
- B9J08_004574
- B9J08_004807
- B9J08_004979
- B9J08_005488
